Pathway: abciximab pharmacodynamics pathway
Species: Rattus norvegicus
Database: Rat Genome Database Pathway Ontology annotations
Description: The pathway of abciximab-target interaction and of the biochemical or physiological responses to drug. Abciximab is an antagonist of the integrin alpha2b/beta3 complex found on platelets. Genetic variations can cause differences in the response of the organism to the drug.
Identifier: PW:0001420
Parent terms: is a abciximab drug pathway
Evidence codes: ISO sequence orthology

Genes annotated directly (2):
- Itga2b (integrin subunit alpha 2b): ISO from SMPDB
- Itgb3 (integrin subunit beta 3): ISO from SMPDB
